Organism: Mus musculus
Source: miEAA, miRWalk GO mature

microRNAs (21):
mmu-let-7b-5p, mmu-miR-124-3p, mmu-miR-125b-5p, mmu-miR-136-5p, mmu-miR-149-5p, mmu-miR-17-5p, mmu-miR-181a-5p, mmu-miR-19b-3p, mmu-miR-223-3p, mmu-miR-26a-5p, mmu-miR-297a-5p, mmu-miR-301b-3p, mmu-miR-30e-5p, mmu-miR-340-5p, mmu-miR-34b-5p, mmu-miR-362-5p, mmu-miR-425-5p, mmu-miR-541-5p, mmu-miR-758-3p, mmu-miR-7b-5p, mmu-miR-92a-3p

microRNA set: GO0007257 activation of jun kinase activity
